Relations of Homo sapiens VPREB1 in curated interaction databases, through Pathway Commons

VPREB1 interacts with ABL1 (IntAct) [PMID 17474147]; IGHM (HPRD) [PMID 2117639]; IGLL1 (HPRD) [PMID 2117639]; LGALS1 (HPRD) [PMID 12271131]; RBX1 (BioGRID) [PMID 30349055]; VPREB3 (HPRD) [PMID 7961773].
VPREB1 is in a complex with IGHM (CORUM) [PMID 11564802]; IGLL1 (CORUM) [PMID 11564802].